Set: HP_ABNORMAL_PRIMARY_MOLAR_MORPHOLOGY
Species: Homo sapiens
Database: MSigDB 2026.2.Hs, Human Phenotype Ontology
Description: Abnormal primary molar morphology. An abnormality of morphology of primary molar. [https://orcid.org/0000-0002-9338-3017]
Exact source: HP:0006344

Members (13):
EDA EDARADD FGFR1 GREM2 IRF6 LRP6 MSX1 PAX9 SMARCAL1 SUMO1 TGFA WNT10A WNT10B
